# microphthalmia

Organism: Caenorhabditis elegans
Source: Alliance of Genome Resources disease annotations
Evidence codes: IEA electronic annotation

An eye disease where one or both eyeballs are abnormally small.

Associated genes (16):
- adt-2 (A disintegrin and metalloproteinase with thrombospondin motifs adt-2;Peptidase M12B domain-containing protein): implicated via orthology, IEA based on ADAMTS18 (Hsa)
- cchl-1 (putative holocytochrome-c-type synthase): implicated via orthology, IEA based on CYC3 (Sce), HCCS (Hsa), Hccs (Mmu)
- che-14 (SSD domain-containing protein): implicated via orthology, IEA based on DISP1 (Hsa)
- crim-1 (Cysteine-rich motor neuron 1 protein;Cysteine-rich motor neuron 1 protein-like): implicated via orthology, IEA based on crim1 (Dre)
- gon-2 (LSDAT_euk domain-containing protein;Transient receptor potential channel): implicated via orthology, IEA based on Trpm3 (Mmu)
- gtl-1 (TRPM SLOG domain-containing protein): implicated via orthology, IEA based on Trpm3 (Mmu)
- gtl-2 (LSDAT_euk domain-containing protein): implicated via orthology, IEA based on Trpm3 (Mmu)
- hlh-30 (Helix-loop-helix protein 30): implicated via orthology, IEA based on MITF (Hsa)
- mab-21 (Protein male abnormal 21): implicated via orthology, IEA based on mab-21 (Dme)
- ptd-2 (SSD domain-containing protein): implicated via orthology, IEA based on DISP1 (Hsa)
- rga-6 (Rho-GAP domain-containing protein): implicated via orthology, IEA based on Arhgap6 (Mmu)
- rlbp-1 (Rho-GAP domain-containing protein): implicated via orthology, IEA based on Ralbp1 (Mmu)
- smg-9 (Nonsense-mediated mRNA decay factor SMG9): implicated via orthology, IEA based on SMG9 (Hsa)
- stau-1 (DRBM domain-containing protein): implicated via orthology, IEA based on Stau2 (Rno)
- sup-12 (RRM domain-containing protein): implicated via orthology, IEA based on rbm24a (Dre)
- vab-3 (Paired box protein 6 homolog): implicated via orthology, IEA based on PAX6 (Hsa), Pax6 (Rno)

Further genes annotated to more specific terms (17):
- sex-1 (Steroid hormone receptor family member cnr14)
- dsc-1 (Homeobox protein dsc-1)
- ceh-32 (Homeobox protein ceh-32)
- sox-2 (HMG box domain-containing protein;Transcription factor sox-2)
- ceh-8 (Homeobox domain-containing protein;Homeobox protein ceh-8)
- dbl-1 (Protein dbl-1)
- ceh-37 (Homeobox domain-containing protein;Homeobox protein ceh-37)
- daf-31 (N-alpha-acetyltransferase daf-31)
- myrf-1 (Myelin regulatory factor homolog 1, N-terminal)
- hmg-1.2 (High mobility group protein 1.2)
- ceh-5 (Homeobox protein ceh-5)
- ceh-10 (Homeobox protein ceh-10)
- hda-6 (Histone deacetylase 6;UBP-type domain-containing protein;histone deacetylase)
- ceh-53 (Homeobox domain-containing protein)
- ttx-1 (Homeobox protein ttx-1)
- myrf-2 (Myelin regulatory factor homolog 2, N-terminal)
- K10C3.4 (Transmembrane protein 98)

Identifier: DOID:10629
Synonyms: anophthalmia/microphthalmia; microphthalmos
Parent terms: is a eye disease; is a Eye Abnormalities
Child terms with annotated genes: nanophthalmos (3); optic disc anomalies with retinal and/or macular dystrophy (1); syndromic microphthalmia (11); isolated microphthalmia (2); frontonasal dysplasia 3 (2); chondrodysplasia with platyspondyly, distinctive brachydactyly, hydrocephaly, and microphthalmia (1)
